# negative regulation of follicle-stimulating hormone secretion

Organism: Bos taurus
Source: Gene Ontology annotations
Aspect: biological process
Evidence codes: IEA electronic annotation; ISS sequence or structural similarity

Any process that stops, prevents, or reduces the frequency, rate or extent of the regulated release of follicle-stimulating hormone.

Genes annotated directly (1):
- INHBB (inhibin subunit beta B): involved in, IEA; ISS

Identifier: GO:0046882
Synonyms: down regulation of follicle-stimulating hormone secretion; down-regulation of follicle-stimulating hormone secretion; downregulation of follicle-stimulating hormone secretion; negative regulation of follicle stimulating hormone secretion
Parent terms: is a negative regulation of gonadotropin secretion; is a regulation of follicle-stimulating hormone secretion
Regulates: negatively regulates follicle-stimulating hormone secretion
